Organism: Homo sapiens
Source: Enrichr library Jensen COMPARTMENTS
Set type: proteins located in a subcellular compartment
Resource: http://compartments.jensenlab.org/

Genes (17):
ABCB5 GJA3 TNFRSF1B GJB1 DNTT GJB4 SMAD2 ATP4A GJA4 FGF7 SFTPC ABCA12 ATP12A TGFB3 GJA1 GJB2 ANXA7

Set: Lamellar body membrane
